PTPN22 (Homo sapiens): relations recorded in MSigDB transcription factor motif sets

PTPN22 has its expression controlled by CBFA2T2; CBFA2T3; FOXA1; FOXO4; HMGA1; HOXA4; MAF; MEF2A; MYB; POU2F1; RFX1; RUNX1; RUNX2; SPI1; TP53; VDR.